Organism: Homo sapiens
Source: Enrichr library DisGeNET
Set type: genes associated with a disease
Resource: https://www.disgenet.org

Genes (85):
RFXAP, CD46, TREM1, MNX1, CXCL8, CIITA, LITAF, HMX1, HSPA1B, EMP1, KCTD1, EFEMP2, HLA-A, LRIG2, OXA1L, ISL1, NBN, CLDN19, CISD2, THOC6, PKD2, CRP, IL6, ATG16L1, TNMD,
MLXIPL, SAMD9, RFXANK, UMOD, TGFB1, CHRM3, CYLD, MSN, MFT2, TP63, GRHPR, CAMP, TNXB, FBLN5, ACE, LTA, FLVCR1, MEFV, TLR2, RFX5, CCL5, CUL9, ADM, SLC3A1, CCR2,
CD248, WFS1, LCN2, VEGFA, EGF, CFI, CXCR1, LARS2, SLC7A9, MPL, PNP, IL10, TLR4, PRF1, HPSE2, ABO, CCL2, VIM2P, F5, PTX3, ELN, TRAIP, DSG2, CLDN16, PER2,
NT5C2, SCT, ST11, HSPA9, LARS1, CCL18, BTK, HOXA13, CSF1R, HIF1A

Set: Recurrent urinary tract infection
